Set: hsa-miR-10a
Species: Homo sapiens
Database: Harmonizome dataset TargetScan Predicted Nonconserved microRNA Targets
Description: microRNA 10a. microRNAs (miRNAs) are short (20-24 nt) non-coding RNAs that are involved in post-transcriptional regulation of gene expression in multicellular organisms by affecting both the stability and translation of mRNAs. miRNAs are transcribed by RNA polymerase II as part of capped and polyadenylated primary transcripts (pri-miRNAs) that can be either protein-coding or non-coding. The primary transcript is cleaved by the Drosha ribonuclease III enzyme to produce an approximately 70-nt stem-loop precursor miRNA (pre-miRNA), which is further cleaved by the cytoplasmic Dicer ribonuclease to generate the mature miRNA and antisense miRNA star (miRNA*) products. The mature miRNA is incorporated into a RNA-induced silencing complex (RISC), which recognizes target mRNAs through imperfect base pairing with the miRNA and most commonly results in translational inhibition or destabilization of the target mRNA. The RefSeq represents the predicted microRNA stem-loop. [provided by RefSeq, Sep 2009] (NCBI Entrez Gene Database, 406902)
Link: http://www.targetscan.org/cgi-bin/targetscan/vert_70/targetscan.cgi?mirg=hsa-miR-10a
Set type: microRNA
Association: target gene-microRNA associations predicted using nonconserved miRNA seed sequences
Measurement: association by computational motif search

Genes (304):
ERI2, PDZD8, CCNB3, SNX18, KCTD18, LCA5, RFPL2, SKA1, NETO1, PRLR, TFRC, PLA1A, ABCC3, MAGEC2, FBXO22, FAM111B, ARG2, DENND6A, JKAMP, CNST, GLS, TNFSF8, ZNF502, CREBL2, OPN4,
RB1CC1, RNF112, FCF1, ZNF215, PIK3C2G, RPL13A, C1QL4, LYSMD3, ZNF425, ZNF154, CCDC7, POLH, RALGPS1, CAVIN2, YAF2, TRMT10A, PTPRQ, GJA5, CLEC18C, ARSJ, SAXO6, CLEC18A, GIMAP8, HERC6, MAP3K7CL,
C6orf132, TRIM36, COL4A4, TNFRSF11B, CHST4, MON2, GCNA, STK16, TRIQK, CNPY3, ARSI, OTULINL, LHPP, KLHDC10, ITSN1, KBTBD13, RNF7, COXFA4, ZC3HC1, POP1, CLEC2B, ARSK, MLLT10, ZNF492, HMGXB4,
ZNF254, ZNF517, BLOC1S5, ERAP2, PDE12, ZNF664, ZNF43, KRTAP22-2, KBTBD6, NAA60, ACP3, TMEM178B, ITPKC, RPP38-DT, ANKUB1, FAM241A, ZSCAN1, TMEM119, DCTN4, TMEM62, NEGR1, TMEM192, UTP14C, SBF2, DNAL4,
CLCC1, IL5RA, SSX3, LATS1, TRPC4AP, ARL13A, INF2, STN1, KANSL3, TPP2, SLCO4C1, KIAA0753, KIRREL1, FAM131C, CLTRN, ZNF660, ATP5PB, ZC3HAV1, SDR42E1, ZBTB6, CAPRIN1, CPD, CCDC88A, DNAI4, SLC7A2,
NAA15, RNF20, SMTNL2, GART, TRNT1, KANK4, RNF2, RFPL3, SLC25A16, PLA2G2D, MTRNR2L3, HPSE, SON, TAB1, CRADD, CROT, ARHGEF11, SLU7, IRAK4, EFHC1, MTRNR2L1, ZNF83, MTRNR2L7, CEP170, RAB18,
HRH4, TRPV3, PCBD1, HMGN2, CEP104, M6PR, MTRNR2L10, PRKACA, NEK6, SNAPC3, MTRNR2L5, ZNF273, HDAC8, SNU13, ZNF689, EPN3, CYP7B1, UAP1, LSMEM1, ICA1L, HTR7, CRISP1, CCDC146, MTRNR2L4, MPI,
MAP1LC3C, PANK1, SLC10A4, VMA12, C10orf105, TSEN34, DOK5, PFKFB4, ID4, ZNF780B, ACAD11, ZNF491, AKR7L, ANKRD13A, SPATS2L, STARD3, ANKLE2, LOC391003, SVOP, ZSCAN22, UTP14A, ABRA, KLHL30, BORA, PRAMEF19,
MTUS1, GPR26, LOC286238, GATA3, SPIRE2, SRGN, TPCN2, RPS29, SENP8, CEP83, ARHGAP12, ADGRG2, DPP10, PRRG2, FMNL2, SOX1, LRRC8C, C20orf203, SH3D19, PLA2G3, H3-5, ADAT2, ACKR3, GNGT1, CDC42SE1,
ANKRD1, DNAJB7, RBP1, CDC14A, WDR55, SS18L2, IFNAR2, PNO1, SEC14L1, LOC400736, NLGN4Y, CYP24A1, ZBTB1, C1QTNF6, CSAG1, LPAR5, GINS4, CSAG3, CNOT4, PRAMEF14, IMPA1, CETN1, CLEC5A, ARPC1A, WHAMM,
EML6, PLCXD2, CD3G, CRISP3, IL1RAP, SNRPB2, PATL1, CCDC8, EDEM1, CABP4, ASAP3, MAN1A2, HNRNPK, ACTBL2, FAHD1, SAP18, IL6R, PCBD2, STK32B, EPPIN-WFDC6, TBCEL, ZC3H7B, PRKCE, URGCP, XIAP,
UNC5D, OPALIN, ACKR2, B3GNT5, OTUD1, CNTFR, UBN2, CAMLG, ITGB2, CRCP, CASP8, OR51E1, OSBP2, RPS23, RBM12B, PRKCI, MYORG, PRAMEF1, ZNF69, ADGRF1, MANEAL, HID1, C15orf40, PSMD5, WDR5,
DRAM1, ATRX, INSIG2, MED1
